Disease: median neuropathy
Species: Caenorhabditis elegans
Database: Alliance of Genome Resources disease annotations
Description: Disease involving the median nerve, from its origin at the BRACHIAL PLEXUS to its termination in the hand. Clinical features include weakness of wrist and finger flexion, forearm pronation, thenar abduction, and loss of sensation over the lateral palm, first three fingers, and radial half of the ring finger. Common sites of injury include the elbow, where the nerve passes through the two heads of the pronator teres muscle (pronator syndrome) and in the carpal tunnel (CARPAL TUNNEL SYNDROME).
Identifier: DOID:571
Synonyms: Distal Medial Neuropathies; Distal Medial Neuropathy; Median Nerve Disease; Median Nerve Diseases; Median Nerve Neuralgia; Median Nerve Neuralgias
Parent terms: is a mononeuritis of upper limb and mononeuritis multiplex
Child terms with annotated genes: carpal tunnel syndrome (2)
Evidence codes: IEA electronic annotation

Associated genes (1):
- let-23 (Receptor tyrosine-protein kinase let-23;receptor protein-tyrosine kinase): marker via orthology, IEA based on Egfr (Rno), Erbb2 (Rno), Erbb3 (Rno), Erbb4 (Rno)

Further genes annotated to more specific terms (2):
- R09H10.3 (putative 5-hydroxyisourate hydrolase R09H10.3)
- ZK697.8 (putative 5-hydroxyisourate hydrolase ZK697.8)
